Transcription factor: ZNF385C (zinc finger protein 385C)
Species: Homo sapiens
Database: ChEA3 tissue library, osteoblast
Content: genes co-expressed with the factor in samples of this tissue

Co-expressed genes (300):
NDUFB9P1 EFCAB12 CCL16 FGF13 DIPK2B CD6 FBXO15 RP11-124L9.2 ANKRD36BP2 INSL6 AC008072.1 ERVW-1 CTCFL RP11-1023L17.2 RP11-455G16.1 RP11-452D2.2 ZNF483 C4BPB CFAP69 GOLGA2P5 EYS ASPA ADH4 PDE6A GUSBP2
ACSM2A HMGN1P12 TAC4 APOL4 ZNF670-ZNF695 YBX1P7 FCRL5 AKR1B15 RP11-386I23.1 CSMD3 DNM1P51 TMEM236 ADAM32 RP11-346C16.6 KCNV1 CIAO2AP1 ARHGAP15 COX5BP3 SERPINA10 IGFL4 ANXA13 MEGF11 DNAJC19P6 SLC28A2 ZNF429
EFCAB3 NRSN1 RP11-467I20.4 RP11-749H20.3 STK33 SULT1C5P GALR1 SMAD2 TMC2 ZBP1 RDH16 FER1L5 HMGB1P23 NCMAP ANKLE1 CAPS2 PATE4 NPAP1 ZBTB3 CCDC122 C10orf53 SPATA6L OTUD4P1 HTN1 CCDC169
TMPRSS4 RP11-719K4.7 ITK IGSF6 ONECUT3 ASB4 INMT STK31 B4GALNT2 MPV17L GADL1 FAM47E HTRA4 FYB2 RP11-384L8.2 ABO ALOX12P2 AC084290.2 RP11-98J23.1 IQCF3 SFT2D2 CCDC30 RP5-1063M23.3 ZNF233 SLC22A25
ACOXL RP11-226E21.4 TPH2 CTD-2017C7.3 RP11-9J18.1 ZNF562 HELB TRAPPC3L RP11-526A4.1 UNC80 AL023806.1 ZNF430 SLC1A6 KLRD1 NXNL2 AC109344.1 FAM186A H2BC15 ZNF19 RORC ADGRF1 GTF2IP7 NOPCHAP1 CCDC125 RP1-76C18.1
CYB5R4 MARCKSL1P2 KIAA2012 ODAD1 ELOA3P TOGARAM2 PLEKHD1 RP4-682E18.1 ZNF26 MYORG MYLK3 KCNE1 HCAR1 DELEC1 SLC25A39P1 OLA1P3 STMND1 ADGRE2 CTD-2110K23.1 RPAP2 TEX9 ZNF675 ZNF471 AP3B2 PPP5D1P
RP11-188P8.3 FTO CFAP221 H2BC7 ZNF124 OR7D2 ZSWIM1 AC011242.5 TCEANC MRPS21P7 ZNF200 LRRC74B CTD-2554C21.2 POTEC ATP10B LHFPL5 ANKRD20A19P RGSL1 FRK CHP2 FAM227B H3C15 H3C14 SLC60A2 MGAT4C
ABCB5 ATP9B F2RL3 RP11-320P11.1 DCDC1 SLC6A20 SLFN12L HLA-DQA1 ATP5MGL ACSM3 FAM228B ZDHHC15 RP11-823P9.3 TTC7B H4C14 CTD-2311M21.2 CYB5R5 TMEM213 RP11-475E11.2 PPEF2 GSTO2 PLIN5 CASP10 AL596220.1 H2AC11
POU5F2 EPPIN ZNF445 AP002962.1 MTRFR REL ERVFRD-1 PCCA PLA2G10 TBC1D32 DIP2C-AS1 GRHL2 RP11-974F13.5 HTN3 LECT2 ZNF611 RP11-169L17.3 SLC24A2 ZNF383 IBA57 SEC14L6 C12orf76 ZNF765 PRDM7 AGO3
PIK3C2G USP8 SNX29P2 ODF2L LILRB4 AL365202.1 RP11-1J11.1 PLLP PCDHA4 MTARC1 MYH7B RPS2P44 ZNF431 ACAP1 PDE12 PLEKHA5 H2AC19 PRR4 ADGRD2 RP11-252A24.2 H3C10 POU5F1B RP11-111M22.2 ABCA9 ZNF382
CFAP107 NCKAP1L NOL9 MRPS17P1 PLEKHG6 ZNF546 PCDHGB8P NATP ZNF891 ACSBG1 RP11-492M19.3 SLC6A2 RPS6KL1 ZNF766 RP3-492P14.2 LSM3P2 MYO15A DNAH6 CYP46A1 HSH2D FAM135B RP11-484L7.1 LINC02898 ZNF557 FABP5P5
TTYH1 MRLN ABCC13 SIGLEC8 SLC35E3 RBPMSLP RP11-384B12.2 RP3-449O17.1 ANKRD30BL OFD1P17 HYKK MCCD1 RP11-583F2.1 PTPN7 ESCO1 MCF2L2 CATSPERB ACSM2B SYCP1 KIR3DX1 ZNF426 IGKV1-33 RP11-116O11.2 GBP4 ZNF442
